ANKRD23 (Homo sapiens): relations recorded in curated interaction databases

ANKRD23 interacts with CCDC102B (IntAct/BioGRID) [PMID 32296183]; CCDC57 (IntAct/BioGRID) [PMID 32296183]; CCDC6 (IntAct) [PMID 32296183]; CDCA7L (IntAct/BioGRID) [PMID 32296183]; CLIC3 (IntAct/BioGRID) [PMID 32296183]; CTNNA3 (IntAct) [PMID 32296183]; DMWD (IntAct) [PMID 32814053]; ENKD1 (IntAct/BioGRID) [PMID 32296183]; FAM161B (IntAct) [PMID 32296183]; FAM90A1 (IntAct/BioGRID) [PMID 32296183]; GRB2 (IntAct/BioGRID) [PMID 32296183]; HOOK1 (IntAct/BioGRID) [PMID 32296183]; HRAS (BioGRID) [PMID 30655611]; IQUB (IntAct/BioGRID) [PMID 32296183]; KDM1A (IntAct/BioGRID) [PMID 32296183]; KIFC3 (IntAct/BioGRID) [PMID 32296183]; MIPOL1 (IntAct/BioGRID) [PMID 32296183]; MYPN (BioGRID) [PMID 14583192]; NAP1L1 (IntAct/BioGRID) [PMID 23414517]; P3H3 (HPRD) [PMID 14583192]; PIBF1 (BioGRID) [PMID 32296183]; POLR3C (IntAct/BioGRID) [PMID 32296183]; SMARCD1 (IntAct/BioGRID) [PMID 32296183]; SPRED1 (IntAct) [PMID 32814053]; SPTLC1 (IntAct) [PMID 32814053].
ANKRD23 interacts with TRIM41 (IntAct/BioGRID) [PMID 32296183]; TTN (BioGRID/HPRD) [PMID 14583192]; YARS1 (IntAct) [PMID 32814053].